Hereditary peripheral nervous disorder
Homo sapiens, Enrichr library Rare Diseases AutoRIF Gene Lists

Set type: genes associated with a disease
Resource: https://amp.pharm.mssm.edu/geneshot/

Genes (277):
AARS1, ABCD1, ABR, ACE, ACTR1A, ACVR1, ACVR1B, AIP, ALK, ALS2, AMN, APOE, APP, APTX, ARHGEF1, ARHGEF10, ARSA, ATF3, ATL1, ATP13A2, ATP2A2, ATP7A, ATP7B, ATXN2, ATXN3,
BAG3, BDNF, BSCL2, C3, C9orf72, CA1, CA2, CASP3, CBS, CCL2, CCN4, CCS, CD34, CD4, CD80, CD86, CHIA, CNTF, COIL, COX10, COX6A1, CREM, CSF1R, CTSE, CYP2U1,
DBH, DCTN1, DDHD2, DHH, DMPK, DNAJC6, DNM2, DNMT1, DST, DYNC1H1, EBF2, EGFR, EGR2, EIF4G1, ELP1, ELP2, ELP4, EMP2, EMP3, EPB41L1, EPB41L2, EPHA4, EPHA5, EPHA6, EPM2A,
ERG, ETFDH, FA2H, FAP, FAS, FAU, FBXW10B, FIG4, FMR1, FURIN, FXN, GAA, GABBR2, GAL, GALC, GAN, GARS1, GBA1, GBA2, GCH1, GDAP1, GDNF, GFAP, GIGYF2, GJA1,
GJB1, GJC2, GPI, GRN, GSS, H2AX, HARS1, HDAC6, HEPACAM, HINT1, HK1, HP, HPN, HSPB1, HSPB3, HSPB8, HTRA2, HTT, HYCC1, IFRD1, IFT81, IGF1, IGHD, IGHMBP2, INF2,
ITCH, KIF1A, KIF1B, KIF5A, L1CAM, LCAT, LCN2, LGALS1, LIMK2, LIPE, LITAF, LMBR1, LMNA, LMNB1, LRRK2, LRSAM1, LYST, MAD2L1BP, MADD, MAG, MAL, MAPT, MARCO, MBP, MC4R,
MED25, MFN2, MLC1, MNX1, MPG, MPZ, MSTN, MT-ATP6, MT-ATP8, MTM1, MTMR2, MTOR, MTRFR, MVK, MYC, MYH9, MYO1H, MYOG, NAGA, NAGLU, NAPB, NAV1, NDRG1, NDRG2, NDRG3,
NDRG4, NEFL, NF1, NF2, NGB, NGF, NGLY1, NODAL, NOM1, NOTCH3, NSF, NTRK1, NUCLEOLIN, OPA1, PARK7, PCBP1, PGP, PHOX2B, PINK1, PKD2, PKHD1, PLA2G6, PLLP, PLP1, PLXNA1,
PML, PMP22, PNP, PNPLA6, POLE, POLG, POMP, PRKN, PRNP, PRPS1, PRX, PXMP2, PYY, RAB3GAP1, RAC1, RCC1, REEP1, REN, RET, RETREG1, RHO, RHOA, RPL37, RPL9, RRM2B,
SBF2, SCN10A, SCN11A, SCN9A, SCYL1, SEMA3A, SEPTIN9, SETX, SH3TC2, SIGMAR1, SKI, SLC12A6, SLC25A46, SNCA, SOD1, SOX10, SPAST, SPG11, SPG21, SPG7, SPR, SPTLC1, STRADA, STS, SYT2,
TARDBP, TDP1, TFG, TNF, TRIM2, TRPM2, TRPV1, TRPV4, TTR, TUBB4A, TYMP, TYR, UBE3B, UBE3C, UCHL1, URAD, VEGFA, VHL, VPS11, VPS29, VPS35, WASHC5, WNK1, WNT3, XKR4,
XPA, ZFYVE26
